Organism: Gallus gallus
Source: Gene Ontology annotations
Aspect: biological process
Evidence codes: IEA electronic annotation

Genes annotated directly (1):
- NOS3 (nitric oxide synthase 3): involved in, IEA

GO term: negative regulation of muscle hyperplasia
Any process that stops, prevents, or reduces the frequency, rate, or extent of muscle hyperplasia.
Identifier: GO:0014740
Parent terms: is a regulation of muscle hyperplasia; is a negative regulation of muscle adaptation
Regulates: negatively regulates muscle hyperplasia
